Gene list: Transport Of Small Molecules R-HSA-382551
Species: Homo sapiens
Database: Enrichr library Reactome 2022
Set type: genes taking part in a curated pathway
Resource: https://reactome.org/download-data

Genes (706):
PHB1, ABCC5, PLN, SLC16A2, SLC33A1, SLC2A12, SLC36A1, SLC4A10, SLC39A2, DERL2, SLC6A18, SRI, SLC8A2, ABCA8, MCOLN3, PSMD10, SLC22A4, ATP7B, SLC35B4, SLC30A8, NR1H2, SLC29A1, HEPH, ADCY5, SLC45A3,
ATP6V1E1, TRPC6, AQP11, ATP6V0E2, AQP8, LRRC8D, ABCD1, LSR, SLC27A1, APOC1, ATP6V1G3, TRPM4, ATP2A1, AZGP1, HMOX2, VDAC1, GNB5, ABCA9, ATP6V1H, VDAC2, RPS27A, GPIHBP1, ATP2A2, ATP6V0A1, LDLR,
SLC34A2, APOB, VLDLR, LIPG, APOBR, PHB2, LCN12, HFE, VCP, SLC38A2, ABCG5, SLC15A2, SLC3A1, MICU3, RNASE3, SLC22A6, ATP4A, SLC5A7, PMPCA, ATP2B1, SLC6A2, ADCY4, EMB, SLC17A6, CAMK2G,
CA1, ATP2B3, TRPM8, SLC39A3, MICU1, SLC2A3, SLCO2A1, SLC25A4, ACO1, CLCN7, AQP4, SLC4A4, NALCN, PSMD7, MMGT1, ABCF1, TRPC3, SLC35D1, SLC44A1, SCNN1A, MCUB, BEST2, FXYD1, AP2M1, PRKAR2B,
STEAP2, SLC2A2, SLC4A5, TRPV5, ABCB5, SLC30A3, TPCN1, SCNN1D, SLC3A2, PSMA1, SLC8A1, TRPC5, PCSK6, ANKH, NIPAL4, AP2A2, ATP10B, GNG8, SLC5A3, TFR2, GNG13, BEST3, CA4, AVPR2, SAR1B,
SLC5A4, ADD1, SLC38A3, KCNJ11, APOA4, NIPAL2, MYLIP, TRPM2, LMF1, ASPH, ABCA6, SLC13A4, SLC5A10, SLC25A6, CLCN5, ATP8A1, SLC6A20, ABCG1, SLC30A1, ADD2, PARL, ABCA2, GNGT1, ABCC3, NGB,
ATP6V1B1, ATP8B1, SLC41A2, ABCB1, GNG5, ATP13A1, CP, SLC22A5, MBTPS2, CYGB, AQP5, SLC4A9, SLC6A11, DDI2, SLC24A1, TRPM6, TRPC4AP, SLC17A5, CYB5R5, SLC7A7, AQP10, ADCY1, SLC22A16, ATP8B3, MYO5B,
ABCC2, HBA1, SLC7A11, SLC7A1, SLC5A5, SLC26A6, SMDT1, SLC26A4, PSMB7, CLCN3, APOA1, ANO3, PSMA3, ABCA3, FGF21, SLC16A1, STEAP3, SLC22A15, GNB2, SOAT1, PSMB10, ATP10D, PRKACG, TCIRG1, PSMC6,
SLC14A1, SLC67A1, SCNN1B, TUSC3, ABCB6, SLC14A2, ABCG4, UNC80, SLC47A2, BSND, ADD3, CLCNKB, SLC44A5, SLCO4A1, RHCG, SLC38A4, ABCB8, SLC2A8, SLC6A13, SLC28A3, ANO2, FKBP1B, CLCN2, SGK3, ABCG2,
SLC35A3, LPL, UBC, TRPV1, STOM, SLC5A9, PSMA2, SCGB1D1, SLC25A5, SLCO3A1, FXYD6-FXYD2, SLC6A5, AQP7, TRPM7, SLC6A19, SLC30A10, EIF2S3, CLCA1, ARL2BP, CYB5R1, CLCN4, ATP2C1, SLC9A5, ABCC11, PSMD11,
SLC15A3, SLC39A1, LRRC8E, HDLBP, PSMB5, PSMC1, PSME3, CLCN6, SLC12A5, SLC25A22, SLC5A2, RNF5, ATP6V1C2, ATP13A2, MRS2, BEST4, ATP6V0B, SLC7A9, TRPV2, ABCC10, SLC1A5, AFG3L2, CLCA2, SLC28A1, ADCY2,
PSMB3, PSMD6, FTL, ATP1A3, SLC9A9, SLC44A4, AMN, PSMC2, SLC27A6, CLCN1, SLC24A4, SLC18A1, SLC13A2, FTMT, CLCNKA, ASIC1, ANO8, SCNN1G, SLC2A11, ATP6V1E2, ATP1B2, AP2B1, SLC39A10, RAB11FIP2, SLC26A3,
SLC31A1, PSME1, SKP1, TSC22D3, ATP6V0C, PSMD13, UBB, SLC9C2, LRRC8B, AP2S1, SLC11A2, PMPCB, ATP11B, RUNX1, ABCB10, CLCA4, SLC2A1, AQP2, ZDHHC8, RYR2, PLTP, CUTC, AQP9, ERLIN1, NIPAL3,
SLC17A7, EIF2S1, HMOX1, PSMB2, SLC60A2, FXYD4, ABCA1, CREB3L3, SLC16A10, RHBG, PSMD9, SLC26A7, SLC6A15, SOAT2, SLC22A11, NPC2, CFTR, GNB4, SLCO1C1, MB, SLC17A3, SLCO1B1, NIPAL1, SLC43A2, SPG7,
ATP6V1G1, CAMK2D, SLC1A7, PSMB9, GNB1, TRPC7, ATP1A4, SGK1, ASIC2, GNG12, SLC8A3, SLC12A7, SLC36A2, SLC35D2, SLC39A7, ANGPTL3, PEX3, ATP8B2, FBXL5, ABCG8, ALAD, NIPA2, SLC6A9, SLC9A3, SLC26A2,
ANO9, ATP6V1F, P4HB, SLC13A5, FTH1, GNG3, SLC35C1, CA2, CALM1, SLC12A3, APOE, TRPV3, WWP1, FLVCR1, BEST1, GNG10, ATP8B4, SLC12A1, ERLEC1, ATP9A, TRPC1, SLC9A4, PSMB8, ATP9B, PSMD5,
SLC9B1, MCOLN1, SLC2A9, SLC22A12, SLC38A5, SLC16A7, TRPC4, PSMF1, ATP11C, PSMB4, RYR3, SLC39A8, NLRP3, SLC47A1, LIPC, SLC30A2, TTYH3, CIDEC, SLC34A1, ABCD3, SLC9C1, SLC22A3, ANO10, SLC7A6, BMP1,
ATP2C2, SLC39A4, FURIN, PRKACB, SLC13A1, SLC20A1, SLC9A8, SLC50A1, SLC26A9, ANO5, WNK3, MINDY4, SLC26A1, SLC4A2, SLC30A6, PSME4, ATP10A, STOML3, ABCB7, APOC3, LMF2, PCSK5, NEDD8, SLC66A1, PRKAR2A,
SLC18A2, SLC5A12, UNC79, SLC4A7, ALB, CTNS, RYR1, LCAT, STOML2, SLC29A2, CYB5R2, BSG, SEL1L, PEX19, SLCO1B3, ADCY9, ADCY7, GLRX3, PSME2, SLC22A17, SEM1, ATP13A5, ATP4B, SLC15A1, AQP6,
SLC1A2, ANGPTL4, CUL1, ASIC3, SLC36A4, AHCYL2, ATP11A, NCEH1, CUBN, SLC6A7, RHAG, SLC20A2, PRKCA, NR1H3, SLC9B2, CYB5R4, PSMA8, ATP8A2, YME1L1, GNB3, BPNT1, PSMD8, LCN9, PSMD12, FXYD3,
SLC25A29, SLC25A18, EIF2S2, SLCO1A2, ANGPTL8, PSMC4, TF, PSMD2, FXYD2, SLC4A1, SLC5A1, CETP, SLC1A3, CAND1, SLC30A7, SLCO2B1, TPCN2, ABCB9, OSTM1, ADCY8, SLC6A6, SLC5A8, SLC39A5, MAIP1, PSMD3,
ATP1B1, ANO1, SLC17A1, SLC13A3, MBTPS1, PDZD11, SLC1A6, WNK1, ANO4, OS9, SLC46A1, CES3, SLC2A6, GNAS, ABCA7, PRKAR1A, AQP3, SLC2A13, WNK4, ATP2B4, CAMK2B, LCN1, SLC7A3, LCN2, ATP6V1G2,
ATP1A2, GNG7, SLC39A14, PSMC5, SLC22A2, SLC22A7, CYBRD1, SLC2A14, SLC44A2, PSMD14, ATP6AP1, ATP1B3, MAGT1, NIPA1, SLC34A3, SLC26A11, SLC25A10, SLC2A7, APOF, SLC40A1, LRRC8C, ABCA5, SLC30A5, SLC9A2, RAB11A,
SLC41A1, ATP6V0D2, CLTA, ABCA10, PSMD4, TRPV6, SLN, SLC35B2, MCOLN2, DERL3, ABCB4, GNG4, ADCY6, SLC4A3, TRPM5, APOA5, SLC44A3, PCSK9, GNG2, SLC12A4, SLC7A2, ABCC9, SLC38A1, FXYD7, WNK2,
SLC7A8, ABCC4, SLC22A1, ANO7, SLC17A8, ATP7A, ASIC5, PSMA5, SLC27A4, SLC1A4, SLC6A1, SLC9A7, SLC5A11, TTYH2, SLC16A3, SLC24A3, ABCA4, IREB2, CLIC2, SLC25A26, TRPA1, SLC12A2, ATP13A4, ATP6V1A, SLC4A8,
SLC28A2, PSMB1, CLTC, TTYH1, GNGT2, SLC35A1, SLC24A5, ABCC6, TRNP1, PSMA6, UBA52, SLC8B1, ATP6V1D, TRDN, LRRC8A, ATP6V0D1, TFRC, ATP6V1B2, SLCO4C1, AKAP1, SLC11A1, LPA, NEDD4L, SLC2A4, PSMA7,
ATP6V1C1, ASIC4, AQP12A, APOC2, SLC6A12, SLC16A8, ARL2, SLC12A6, MICU2, SLC22A8, PSMA4, RNF185, ABCA12, AP2A1, SLC29A3, SLC5A6, CAMK2A, SLC2A10, SCARB1, TRPV4, MCU, SLC9A1, SLC15A4, SLC1A1, DERL1,
ABCC1, SLC29A4, SLC6A14, LETM1, GNG11, SLC35B3, TRPM1, ATP6V0A2, ATP6V0E1, LDLRAP1, PSMB11, PSMC3, SLC39A6, SLC43A1, SLC10A6, APOD, SLC35A2, ATP12A, ATP2A3, ANO6, LCN15, PRKAR1B, TRPM3, SLC7A5, ERLIN2,
SLC7A10, PSMB6, ABCD2, SLC6A3, SLC32A1, ATP6V0A4
